pulmonary alveolar microlithiasis
Rattus norvegicus, Alliance of Genome Resources disease annotations

A lung disease that is characterized the accumulation of tiny fragments of calcium phosphate gradually accumulate in the alveoli of the lungs.

Identifier: DOID:12117
Synonyms: SLC34A2-related condition
Parent terms: is a calcinosis; is a lung disease
Evidence codes: IEA electronic annotation

Associated genes (1):
- Slc34a2 (solute carrier family 34 member 2): implicated via orthology, IEA based on SLC34A2 (Hsa)
